autosomal dominant nonsyndromic deafness 89
Rattus norvegicus, Alliance of Genome Resources disease annotations

An autosomal dominant nonsyndromic deafness that has material basis in heterozygous mutation in the ATOH1 gene on chromosome 4q22.

Identifier: DOID:0070612
Synonyms: ATOH1-RELATED CONDITION; Deafness, autosomal dominant 89; DFNA89; HEARING LOSS, AUTOSOMAL DOMINANT 89
Parent terms: is a autosomal dominant nonsyndromic deafness
Evidence codes: IEA electronic annotation

Associated genes (1):
- Atoh1 (atonal bHLH transcription factor 1): implicated via orthology, IEA based on ATOH1 (Hsa)
